establishment of melanosome localization
Mus musculus, Gene Ontology annotations

The directed movement of a melanosome to a specific location.

Identifier: GO:0032401
Synonyms: establishment of melanosome localisation
Parent terms: is a establishment of pigment granule localization; part of melanosome localization
Child terms with annotated genes: melanosome transport (15)
Aspect: biological process
Evidence codes: IMP mutant phenotype; ISS sequence or structural similarity

Genes annotated directly (2):
- Rab17 (RAB17, member RAS oncogene family): involved in, IMP PMID:21291502
- Shroom2 (shroom family member 2): involved in, ISS PMID:16987870

Further genes annotated to more specific terms (14):
Myo5a Rab11a Gpr143 Rab1a Map2k1 Bloc1s6 Dctn1 Dctn2 Bloc1s5 a Bloc1s3 Rab11b Rab27a Mreg
